# RASopathy

Organism: Drosophila melanogaster
Source: Alliance of Genome Resources disease annotations
Evidence codes: IEA electronic annotation

A syndrome that has material basis in mutations in genes that alter the Ras subfamily and mitogen-activated protein kinases that control signal transduction.

Associated genes (7):
- Ric (Ras-related protein interacting with calmodulin): implicated via orthology, IEA based on RIT1 (Hsa)
- Ras64B (Ras oncogene at 64B): implicated via orthology, IEA based on ras-1 (Cel)
- peb (pebbled): implicated via orthology, IEA based on Rreb1 (Mmu)
- Dsor1 (Downstream of raf1): implicated, CEA (P{UASp-Dsor1.F53S.SSAA}unspecified) PMID:33476180; CEA (P{UASp-Dsor1.F53S}unspecified) PMID:33476180; CEA (Dsor1<F72S>) PMID:36706752; 2 more
- Ras85D (Ras oncogene at 85D): implicated via orthology, IEA based on let-60 (Cel)
- Sur-8 (Sur-8): implicated via orthology, IEA based on shoc2 (Dre)
- rl (rolled): implicated via orthology, IEA based on MAPK1 (Hsa)

Further genes annotated to more specific terms (23):
CG42346, atk, pn, Mer, Dark, Sos, Raf, RasGAP1, CG13744, cDIP, CG18095, Nf1, csw, Cbl, Snr1, flw, Spn28Dc, Lztr1, enok, conv, awd, Spred, Coq6

Identifier: DOID:0080690
Synonyms: RAS/mitogen-activated protein kinase syndrome; RASopathies
Parent terms: is a syndrome
Child terms with annotated genes: Costello syndrome (2); cardiofaciocutaneous syndrome (3); Watson syndrome (1); Legius syndrome (1); Noonan syndrome-like disorder with loose anagen hair (2); neurofibromatosis-Noonan syndrome (1); Noonan syndrome with multiple lentigines (3); schwannomatosis (4); Noonan syndrome (23); neurofibromatosis (7)
